microRNA set: sodium-independent organic anion transmembrane transporter activity (GO:0015347)
Species: Homo sapiens
Database: miEAA, GO Annotations indirect mature

microRNAs (192):
hsa-miR-548aj-3p, hsa-miR-4685-3p, hsa-miR-519b-3p, hsa-miR-3938, hsa-miR-3911, hsa-miR-3183, hsa-miR-145-5p, hsa-miR-4684-5p, hsa-miR-3692-3p, hsa-miR-4789-3p, hsa-miR-526b-3p, hsa-miR-5195-3p, hsa-miR-218-1-3p, hsa-miR-6829-3p, hsa-miR-106a-5p, hsa-miR-195-5p, hsa-miR-4433b-3p, hsa-miR-7110-3p, hsa-miR-4768-5p, hsa-miR-6832-3p, hsa-miR-107, hsa-miR-335-5p, hsa-miR-5011-5p, hsa-miR-7111-3p, hsa-miR-616-5p,
hsa-miR-615-3p, hsa-miR-424-5p, hsa-miR-548t-5p, hsa-miR-92b-3p, hsa-miR-8065, hsa-miR-296-3p, hsa-let-7e-5p, hsa-miR-374b-3p, hsa-miR-2115-5p, hsa-miR-149-5p, hsa-miR-877-3p, hsa-miR-320e, hsa-miR-3926, hsa-miR-676-5p, hsa-miR-6838-5p, hsa-miR-4277, hsa-miR-5590-3p, hsa-miR-660-3p, hsa-miR-6849-3p, hsa-miR-188-3p, hsa-miR-15b-5p, hsa-miR-1224-3p, hsa-miR-4524a-5p, hsa-miR-548aq-3p, hsa-miR-181a-5p,
hsa-miR-4731-3p, hsa-miR-362-3p, hsa-miR-1264, hsa-miR-622, hsa-miR-6882-3p, hsa-miR-20b-5p, hsa-miR-3150b-3p, hsa-miR-4667-3p, hsa-miR-497-5p, hsa-miR-147a, hsa-miR-548ah-3p, hsa-miR-15a-5p, hsa-miR-6881-3p, hsa-miR-4287, hsa-miR-3605-5p, hsa-miR-6809-3p, hsa-miR-181b-3p, hsa-miR-6892-3p, hsa-miR-578, hsa-miR-2909, hsa-miR-3925-3p, hsa-miR-6887-3p, hsa-miR-581, hsa-miR-4457, hsa-miR-4650-5p,
hsa-miR-5582-3p, hsa-miR-4691-5p, hsa-miR-3974, hsa-miR-192-5p, hsa-miR-3679-5p, hsa-miR-4756-3p, hsa-miR-211-5p, hsa-miR-548b-3p, hsa-miR-4455, hsa-miR-6780a-3p, hsa-miR-3190-5p, hsa-miR-192-3p, hsa-miR-516b-3p, hsa-miR-532-3p, hsa-miR-1185-5p, hsa-miR-6759-5p, hsa-miR-7162-5p, hsa-miR-6769b-3p, hsa-miR-1238-3p, hsa-miR-3919, hsa-miR-6758-5p, hsa-miR-4689, hsa-miR-519c-3p, hsa-miR-548az-5p, hsa-miR-4639-3p,
hsa-miR-642a-5p, hsa-miR-670-3p, hsa-miR-3915, hsa-miR-103a-3p, hsa-miR-8485, hsa-miR-4264, hsa-miR-3907, hsa-miR-548ae-3p, hsa-miR-6793-5p, hsa-miR-4801, hsa-miR-670-5p, hsa-miR-1277-5p, hsa-miR-4511, hsa-miR-644a, hsa-miR-1224-5p, hsa-miR-6749-3p, hsa-miR-17-5p, hsa-miR-6791-3p, hsa-miR-16-5p, hsa-miR-335-3p, hsa-miR-548am-3p, hsa-miR-147b-3p, hsa-miR-6836-3p, hsa-miR-548j-3p, hsa-miR-4420,
hsa-miR-1236-3p, hsa-miR-329-3p, hsa-miR-181b-2-3p, hsa-miR-519a-3p, hsa-miR-6748-5p, hsa-miR-204-5p, hsa-miR-215-5p, hsa-miR-4784, hsa-miR-6128, hsa-miR-511-5p, hsa-miR-548s, hsa-miR-106b-5p, hsa-miR-640, hsa-miR-4789-5p, hsa-miR-20a-5p, hsa-miR-4723-3p, hsa-miR-4469, hsa-miR-6867-3p, hsa-miR-603, hsa-miR-6792-3p, hsa-miR-6817-3p, hsa-miR-7113-3p, hsa-miR-518f-3p, hsa-miR-6778-3p, hsa-miR-3936,
hsa-miR-330-3p, hsa-miR-29a-3p, hsa-miR-190a-3p, hsa-miR-6818-5p, hsa-miR-142-5p, hsa-miR-6734-3p, hsa-miR-574-5p, hsa-miR-6833-3p, hsa-miR-6752-3p, hsa-miR-3941, hsa-miR-370-5p, hsa-miR-548x-3p, hsa-miR-371a-5p, hsa-miR-93-5p, hsa-miR-124-5p, hsa-miR-26b-5p, hsa-miR-371b-5p, hsa-miR-4635, hsa-miR-933, hsa-miR-148b-3p, hsa-miR-6856-5p, hsa-miR-6873-3p, hsa-miR-659-5p, hsa-miR-340-5p, hsa-miR-4645-5p,
hsa-miR-516a-3p, hsa-miR-4673, hsa-miR-5193, hsa-miR-137-3p, hsa-miR-1972, hsa-miR-372-5p, hsa-miR-1276, hsa-miR-210-3p, hsa-miR-874-5p, hsa-miR-4524b-5p, hsa-miR-5584-3p, hsa-miR-1470, hsa-miR-6858-5p, hsa-miR-6765-3p, hsa-miR-767-5p, hsa-miR-519d-3p, hsa-miR-373-5p
